Organism: Homo sapiens
Source: ChEA3 tissue library, all tissues
Content: genes co-expressed with the factor in samples of this tissue

Co-expressed genes (300):
LCTL, FAM221A, SAG, RPS6KA5, XKR9, ZNF26, HERC2P5, HERC2P8, ZBTB8A, C5AR2, GEMIN6, ZNF891, ZNF556, MPV17L, ZBTB8B, CA5A, HNRNPA1P54, PEX26, MTND2P12, SLC35E3, TSLIG3C, ZNF506, ZNF850, ORC4, NUGGC,
OPHN1, ZNF793, TCF23, USP8, CDKL5, TRIM73, CMC2, XKR4, ZBTB25, MCF2L2, FAM110D, PCDHA4, AGO3, AC074019.2, DACT3, ZNF713, RP11-307A17.2, PDE12, BTBD7P1, RP11-270M14.1, NCMAP, PCDHB1, GTF2IRD2, TRIM72, RP5-1000K24.2,
USHBP1, KCNMB1, L2HGDH, NMNAT1, AP4S1, CCDC122, SLC9A4, RP11-286N22.8, SPC25, AC009967.3, CHST12, OLA1P3, AKR1B15, CTD-2521M24.4, TMEM192, SLC25A16, CRX, KPNA5, C4orf36, MGAT4C, PCDHA9, PGBD4, TSSC2, BCAS4, TAS2R4,
HINFP, SHOX, METTL2B, GPALPP1, C2orf81, NPFFR1, ZNF8, KIR3DX1, ZNF774, ZNF716, MORN3, GABPB2, TSPAN10, FUT2, KCTD19, MOGAT3, RP11-111M22.2, ZNF445, KB-1980E6.2, ZNF431, ZNF726, SLC36A2, ACBD7, FBXO48, DAND5,
ZNF554, IZUMO2, MRPL48, YWHAQP5, TSLIG1, KCNJ15, CNKSR3, TCTN1, LHFPL5, ZNF283, ARMC10, MRPS33, TOR1AIP2, RP11-229P13.2, RP11-586D19.1, ZNF382, TOGARAM2, SPINK9, PRR19, ZNF320, CYSLTR1, ZNF843, SHISA9, ZNF785, ABCC9,
ZNF814, AFMID, KCNG4, RP11-570L14.1, SLC19A4P, C15orf40, TMEM213, OPRD1, PSMD10P2, OR7E94P, ZNF665, WDPCP, ASB18, NDUFV3, CMB9-22P13.1, CRPPA, ZNF829, CEACAM22P, ZNF100, CCL16, RP11-77H9.1, C2orf92, UBXN2A, ZNF527, RP11-397P13.6,
LRRC57, TMEM266, U2AF1L4, DISP2, P2RX5-TAX1BP3, FBXL18, RILPL1, TFAP4, SLC30A2, C17orf75, KLHL33, MARVELD2, HELB, ZBTB20, DZANK1, CFAP74, ZNF546, SUZ12P1, RP11-390M11.1, RP11-551L14.4, CATSPERG, CATSPERB, EFCAB11, RP11-331G2.6, SLC24A4,
C12orf60, ECD, CNR2, PDE6A, RP11-583F2.1, ZNF674, NAALADL2, NOL9, CCDC38, PAICSP6, CCDC30, RPLP0P2, RP11-566K19.12, SPIRE2, ALG14, SBF2, MPLKIP, ZNF70, LINC02210, RPAIN, YIPF4, ZKSCAN3, ASPA, RP11-2I17.1, OR7D2,
FAM227A, INO80C, RNFT2, AL354828.2, GSTO2, ADAMTSL3, ASB3, HCAR1, ZNF568, CDC20B, S1PR3, ZNF99, DOCK8-AS1, SFXN2, PKD1L2, MGC2752, METTL21A, WDR31, WTIP, XPNPEP3, TCEANC2, AACS, EFCAB12, TBC1D8B, RP11-339B9.1,
EPB41L4A, RP5-994D16.11, FOXL2NB, RP1-34L19.1, XAGE5, RP11-44F14.1, F2RL3, AC063976.7, AC110926.4, CCNB3P1, METTL6, FAM241A, RSKR, AC012454.4, GRM6, NEDD4, CRYBB2P1, MED15P9, TCAF2, INMT, CYB5R5, CINP, ZNF397, AP1M1, ZNF273,
SPATA17, AP005901.1, ZNF788P, SLC27A5, RPAP2, CCDC125, SLC14A2, ADGRD2, HRH4, ZNF725P, RP11-209M4.1, RP11-44D5.1, RP11-730A19.5, GLB1L3, ZNF347, CTC-281F24.3, MRPS17P1, GATD1, RP11-15G8.1, PCDHGA8, AP006285.1, AP006285.2, HSPE1P10, SCLY, SEC14L6,
MRPS17, TMEM68, ZNF486, PDE4C, ZNF557, AC156455.2, LA16C-431H6.6, CACNA1A, PSPN, DDX50P1, RP11-804M7.1, CACNA1D, HYKK, ZNF284, RASGRP3, ZDHHC15, AC025335.1, IDO2, HTN1, CHRNA7, ARGFXP1, MRPL42, ZNF383, PDZD7, MARVELD3

Transcription factor: KIN (Kin17 DNA and RNA binding protein)
